Organism: Homo sapiens
Source: Harmonizome dataset CTD Gene-Chemical Interactions
Set type: chemical
Association: gene-chemical associations by manual literature curation
Measurement: association by literature curation

Genes (20):
AKT1, CASP3, CASP8, CASP9, CDKN1A, CDKN1B, GADD45G, H2AX, H3-4, H4C16, MAPK1, MAPK3, MYC, PARP1, RAF1, RELA, STAT3, TNFRSF10B, TP53, TP63

Gene set: panobinostat
Link: http://ctdbase.org/detail.go?type=chem&acc=C496932
